Organism: Homo sapiens
Source: Rat Genome Database Pathway Ontology annotations
Evidence codes: IEA electronic annotation

Genes annotated directly: IEA from KEGG (43):
UGT2B15, HMOX2, UGT2A3, UROD, HMOX1, UGT2A1, UGT1A6, EARS2, UGT1A1, UGT2B10, FTMT, UGT1A5, FTH1, UGT1A10, UGT1A4, ALAS1, FECH, BLVRB, ALAD, MMAB, UGT2B4, COX10, UROS, HMBS, UGT1A9,
ALAS2, UGT2A2, FTL, UGT1A8, UGT2B7, HCCS, COX15, BLVRA, CPOX, UGT2B11, EPRS1, UGT1A7, UGT2B17, GUSB, CP, UGT2B28, PPOX, UGT1A3

Further genes annotated to more specific terms (2):
TSPO SLC25A38

Pathway: porphyrin and chlorophyll metabolic pathway
Those reactions involved in the synthesis, utilization and/or degradation of porphyrin - any of a group of compounds containing the porphyrin structure, four pyrrole rings connected by methine bridges in a cyclic configuration, to which a variety of side chains may be attached - and chlorophyll - any of a group of green magnesium-containing porphyrin derivatives occurring in all photosynthetic organisms.
Identifier: PW:0000190
Parent terms: is a metabolic pathway of cofactors, vitamins, nutrients
Child terms with annotated genes: porphyrin metabolic pathway (18)
